Immunodeficiency due to a late component of complement deficiency
Homo sapiens, Orphanet rare diseases and associated genes

Immunodeficiency due to a late component of complement deficiency is a primary immunodeficiency due to an anomaly in either complement components C5, C6, C7, C8 or C9 and is typically characterized by meningitis due to often recurrent meningococcal infections. The prognosis is generally favorable.

Identifier: ORPHA:169150
Parent terms: is a Immunodeficiency due to a complement cascade component deficiency

Associated genes (7):
- C8B (complement C8 beta chain): disease-causing germline mutation(s)
- C8G (complement C8 gamma chain): disease-causing germline mutation(s), PMID:22773339
- C9 (complement C9): disease-causing germline mutation(s)
- C6 (complement C6): disease-causing germline mutation(s)
- C7 (complement C7): disease-causing germline mutation(s)
- C5 (complement C5): disease-causing germline mutation(s)
- C8A (complement C8 alpha chain): disease-causing germline mutation(s)
